trunk (part 1 of 2)
Danio rerio, Alliance of Genome Resources curated wild-type expression

Organism subdivision which is the part of the body posterior to the head and anterior to the post-vent region.

Identifier: ZFA:0001115
Parent terms: is a anatomical entity; is a organism subdivision
Child terms with annotated genes: somite (1579); precaudal vertebra (2); coelom (1); trunk vasculature (408)
Aspect: zebrafish anatomy
Further genes annotated only to more specific terms: 1679

Genes expressed here (458):
- ache (acetylcholinesterase (Yt blood group)): (Pharyngula:Prim-5, RNA in situ) PMID:17559897
- acta1a: (Pharyngula:Prim-5, RNA in situ) PMID:29420541; (Hatching:Long-pec, RNA in situ) PMID:29420541; 1 more
- acta1b: (Hatching:Long-pec, RNA in situ) PMID:29420541; (Pharyngula:Prim-5, RNA in situ) PMID:29420541; 1 more
- actc1a: (Larval:Protruding-mouth, RNA in situ) PMID:29420541
- actc1b: (Pharyngula:Prim-5, RNA in situ) PMID:29420541; (Larval:Protruding-mouth, RNA in situ) PMID:29420541; 1 more
- adh5: (Segmentation:14-19 somites, RNA in situ) PMID:12622732
- adipor2: (Pharyngula:Prim-5, RNA in situ) PMID:18489000
- adora2ab: (Segmentation:14-19 somites, RNA in situ) PMID:19070682
- aggf1: (Pharyngula:Prim-5, RNA in situ) PMID:25564648; (Pharyngula:Prim-15, RNA in situ) PMID:25564648
- ago1: (Pharyngula:Prim-5, RNA in situ) PMID:20448148
- agr2: (Pharyngula:Prim-5, RNA in situ) PMID:34962934; (Segmentation:20-25 somites, RNA in situ) PMID:34962934
- agtr2: (Segmentation:14-19 somites, RNA in situ) PMID:19504456; (Segmentation:20-25 somites, RNA in situ) PMID:19504456
- aldh1a2 (aldehyde dehydrogenase 1 family, member A2): (Pharyngula:Prim-5, RNA in situ) PMID:20423710; (Pharyngula:Prim-5, RNA in situ) PMID:38699158
- ambra1a: (Larval:Day 4, RNA in situ) PMID:23348054; (Larval:Day 6, RNA in situ) PMID:23348054
- ambra1b: (Larval:Day 6, RNA in situ) PMID:23348054; (Larval:Day 4, RNA in situ) PMID:23348054; 1 more
- anks3: (Hatching:Long-pec, RNA in situ) PMID:27417436; (Hatching:Pec-fin, RNA in situ) PMID:27417436; 1 more
- aox5: (Larval:Day 6, RNA in situ) PMID:18417109; (Hatching:Long-pec, RNA in situ) PMID:18417109
- apcdd1l: (Pharyngula:Prim-5, RNA in situ) PMID:32320685; (Pharyngula:Prim-15, RNA in situ) PMID:32320685
- aph1b: (Pharyngula:Prim-5, RNA in situ) PMID:16464238
- aplnra: (Pharyngula:Prim-5, RNA in situ) PMID:28785085
- aplp2: (Pharyngula:Prim-5, RNA in situ) PMID:32576936
- apoeb: (Juvenile:Days 45-89, RNA in situ) PMID:10090147; (Juvenile:Days 30-44, RNA in situ) PMID:10090147; 1 more
- arhgef28a: (Pharyngula:Prim-5, RNA in situ) PMID:27824130
- arl6ip1: (Pharyngula:Prim-5, RNA in situ) PMID:19097054; (Hatching:Long-pec, RNA in situ) PMID:19097054
- ascc1: (Hatching:Long-pec, RNA in situ) PMID:26924529; (Pharyngula:Prim-5, RNA in situ) PMID:26924529
- ascl1b: (Segmentation:1-4 somites, RNA in situ) PMID:23835295; (Segmentation:5-9 somites, immunohistochemistry) PMID:23835295; 2 more
- atf4a: (Hatching:Long-pec, RNA in situ) PMID:26821951
- atf6: (Hatching:Long-pec, RNA in situ) PMID:26821951
- atg5: (Segmentation:14-19 somites, RNA in situ) PMID:22082871
- atoh8: (Segmentation:10-13 somites, RNA in situ) PMID:24463812; (Segmentation:5-9 somites, RNA in situ) PMID:24463812; 5 more
- atp1a1a.2: (Pharyngula:Prim-5, RNA in situ) PMID:19268451
- b3glcta: (Hatching:Long-pec, RT-PCR) PMID:28926587
- b3glctb: (Hatching:Long-pec, RT-PCR) PMID:28926587
- b4galt5: (Segmentation:26+ somites, RNA in situ) PMID:16672343; (Segmentation:10-13 somites, RNA in situ) PMID:16672343
- bach1b: (Larval:Protruding-mouth, RNA in situ) PMID:26992035; (Larval:Day 4, RNA in situ) PMID:26992035
- bach2a: (Pharyngula:Prim-25, RNA in situ) PMID:26992035; (Larval:Day 4, RNA in situ) PMID:26992035; 3 more
- bach2b: (Larval:Protruding-mouth, RNA in situ) PMID:26992035; (Pharyngula:Prim-5, RNA in situ) PMID:26992035; 3 more
- barx1: (Pharyngula:Prim-5, RNA in situ) PMID:18590717
- baxa: (Hatching:Long-pec, RT-PCR) PMID:31064769
- bbc3: (Hatching:Long-pec, RT-PCR) PMID:31064769
- bcl2l11: (Hatching:Long-pec, RT-PCR) PMID:31064769
- bco2l: (Segmentation:20-25 somites, RNA in situ) PMID:22764054
- bida: (Hatching:Long-pec, RT-PCR) PMID:31064769
- bik: (Hatching:Long-pec, RT-PCR) PMID:31064769
- blm: (Segmentation:14-19 somites, RNA in situ) PMID:35436990
- bmp7a: (Pharyngula:Prim-5, RNA in situ) PMID:35372349
- brd2a: (Pharyngula:Prim-5, RNA in situ) PMID:18402692; (Hatching:Pec-fin, RNA in situ) PMID:18402692; 1 more
- brd2b: (Hatching:Pec-fin, RNA in situ) PMID:18402692; (Pharyngula:Prim-5, RNA in situ) PMID:18402692; 2 more
- brd4: (Segmentation:20-25 somites, RNA in situ) PMID:18498094
- brinp1: (Adult, RT-PCR) PMID:25981450
- brinp2: (Adult, RT-PCR) PMID:25981450
- brinp3a.1: (Adult, RT-PCR) PMID:25981450
- brinp3a.2: (Adult, RT-PCR) PMID:25981450
- brinp3b (BMP/retinoic acid inducible neural specific 3b): (Adult, RT-PCR) PMID:25981450
- cad: (Pharyngula:Prim-15, RNA in situ) PMID:25294789
- calcrla: (Segmentation:14-19 somites, RNA in situ) PMID:18326814
- camk2b1: (Larval:Protruding-mouth, RNA in situ) PMID:17103413; (Hatching:Long-pec, RNA in situ) PMID:17103413
- camk2d1: (Larval:Protruding-mouth, RNA in situ) PMID:17103413; (Hatching:Long-pec, RNA in situ) PMID:17103413
- camk2d2: (Larval:Protruding-mouth, RNA in situ) PMID:17103413; (Pharyngula:Prim-5, RNA in situ) PMID:17103413
- camk2g1: (Larval:Protruding-mouth, RNA in situ) PMID:17103413
- camk2g2: (Hatching:Long-pec, RNA in situ) PMID:17103413; (Pharyngula:Prim-5, RNA in situ) PMID:17103413
- capza1a: (Larval:Protruding-mouth, RNA in situ) PMID:35148320
- capza1b: (Larval:Protruding-mouth, RNA in situ) PMID:35148320
- ccbe1: (Hatching:Long-pec, RNA in situ) PMID:24903752; (Pharyngula:Prim-5, RNA in situ) PMID:19287381
- ccn2a: (Pharyngula:Prim-5, RNA in situ) PMID:25617839
- ccn2b: (Pharyngula:Prim-5, RNA in situ) PMID:25617839
- ccnb1: (Pharyngula:Prim-5, RNA in situ) PMID:30930047
- cdh5: (Pharyngula:Prim-5, RT-PCR) PMID:31064821; (Pharyngula:Prim-5, RNA in situ) PMID:22750409; 1 more
- celsr1a: (Segmentation:1-4 somites, RNA in situ) PMID:15882862; (Segmentation:5-9 somites, RNA in situ) PMID:15882862
- chaf1b: (Segmentation:20-25 somites, RNA in situ) PMID:18156805
- chchd10: (Hatching:Long-pec, RNA in situ) PMID:30165106
- chmp2ba: (Hatching:Long-pec, RNA in situ) PMID:30165106; (Larval:Protruding-mouth, RNA in situ) PMID:30165106
- chmp2bb: (Hatching:Long-pec, RNA in situ) PMID:30165106
- chst6: (Pharyngula:Prim-5, RNA in situ) PMID:39642091; (Pharyngula:Prim-15, RNA in situ) PMID:39642091
- cki: (Larval:Days 21-29, RT-PCR) PMID:31952464; (Larval:Days 14-20, RT-PCR) PMID:31952464; 1 more
- cobl: (Larval:Protruding-mouth, RNA in situ) PMID:23203810
- col12a1a (collagen, type XII, alpha 1a): (Larval:Days 14-20, RT-PCR) PMID:35278627
- col12a1b: (Larval:Days 14-20, RT-PCR) PMID:35278627
- col14a1a: (Larval:Days 14-20, RT-PCR) PMID:35278627
- col14a1b: (Larval:Days 14-20, RT-PCR) PMID:35278627
- col1a1a: (Larval:Days 14-20, RT-PCR) PMID:35278627
- col1a1b: (Larval:Days 14-20, RT-PCR) PMID:31952464; (Adult, RT-PCR) PMID:31952464; 1 more
- col21a1: (Larval:Days 14-20, RT-PCR) PMID:35278627
- col2a1a: (Pharyngula:Prim-5, RNA in situ) PMID:25617839
- col2a1b: (Pharyngula:Prim-5, RNA in situ) PMID:25617839
- cpt1a2b: (Pharyngula:Prim-5, RNA in situ) PMID:41307307
- crestin: (Larval:Protruding-mouth, RNA in situ) PMID:21430780; (Segmentation:20-25 somites, RNA in situ) PMID:19761845; 3 more
- crip2: (Segmentation:14-19 somites, RNA in situ) PMID:24823359; (Pharyngula:Prim-5, RNA in situ) PMID:24823359
- cryaba: (Larval:Day 4, mass spec) PMID:29201567
- csf1ra: (Larval:Days 21-29, RNA in situ) PMID:19956727
- cspg4: (Larval:Day 4, RNA in situ) PMID:32240230
- csrnp1b: (Segmentation:20-25 somites, RNA in situ) PMID:19544579
- csrp3: (Pharyngula:Prim-5, RNA in situ) PMID:30826063
- cxcl12a: (Hatching:Long-pec, RNA in situ) PMID:24903752; (Pharyngula:Prim-15, RNA in situ) PMID:16678780; 1 more
- cxcl12b: (Larval:Protruding-mouth, RNA in situ) PMID:24903752
- cxcr4a: (Hatching:Long-pec, RNA in situ) PMID:24903752
- cyp26a1: (Gastrula:Bud, RNA in situ) PMID:19416885; (Segmentation:5-9 somites, RNA in situ) PMID:19416885; 3 more
- cyt1l: (Adult, RT-PCR) PMID:31952464; (Larval:Days 14-20, RT-PCR) PMID:31952464; 1 more
- dact1: (Gastrula:Bud, RNA in situ) PMID:15188426
- dag1: (Larval:Days 14-20, RT-PCR) PMID:35278627
- dcn: (Segmentation:14-19 somites, RNA in situ) PMID:19211552
- dct: (Pharyngula:Prim-5, RNA in situ) PMID:18068699; (Pharyngula:Prim-5, RNA in situ) PMID:21909283; 6 more
- dctn1a: (Hatching:Long-pec, RNA in situ) PMID:30165106
- dctn1b: (Larval:Protruding-mouth, RNA in situ) PMID:30165106; (Larval:Day 4, RNA in situ) PMID:30165106
- depdc1b: (Pharyngula:Prim-5, RNA in situ) PMID:25458010; (Pharyngula:Prim-15, RNA in situ) PMID:25458010
- desi2: (Pharyngula:Prim-5, RNA in situ) PMID:18538138
- dlc: (Segmentation:26+ somites, RNA in situ) PMID:11585794
- dll4: (Pharyngula:Prim-5, RT-PCR) PMID:31064821; (Pharyngula:Prim-5, RNA in situ) PMID:24871948; 1 more
- dlx5a (distal-less homeobox 5a): (Segmentation:10-13 somites, RNA in situ) PMID:24858471
- dnase2b: (Hatching:Long-pec, RNA in situ) PMID:25127661
- draxina: (Gastrula:Bud, RNA in situ) PMID:22265871
- dusp5: (Segmentation:10-13 somites, RNA in situ) PMID:18927432; (Segmentation:14-19 somites, RNA in situ) PMID:18927432; 3 more
- dusp6: (Segmentation:10-13 somites, RNA in situ) PMID:18454145
- e2f4: (Pharyngula:Prim-25, RNA in situ) PMID:30218642; (Pharyngula:Prim-5, RNA in situ) PMID:30218642
- ednrba: (Larval:Days 21-29, RNA in situ) PMID:19956727
- eef2b: (Segmentation:20-25 somites, RNA in situ) PMID:16525935; (Segmentation:20-25 somites, RNA in situ) PMID:18300156; 2 more
- efnb2a (ephrin B2a): (Pharyngula:Prim-5, RT-PCR) PMID:21849483; (Pharyngula:Prim-25, RT-PCR) PMID:21849483; 5 more
- elf3: (Segmentation:5-9 somites, RNA in situ) PMID:36383615
- elp4: (Pharyngula:Prim-5, RNA in situ) PMID:17387144
- emc3 (ER membrane protein complex subunit 3): (Larval:Day 5, western) PMID:15716502
- epb41l3b: (Pharyngula:Prim-5, RNA in situ) PMID:30286167
- epg5: (Pharyngula:Prim-5, RNA in situ) PMID:30806141
- erbb4b: (Larval:Day 4, RNA in situ) PMID:30165106; (Larval:Protruding-mouth, RNA in situ) PMID:30165106; 1 more
- etv4: (Segmentation:10-13 somites, RNA in situ) PMID:18454145; (Pharyngula:Prim-15, RNA in situ) PMID:18327763; 1 more
- ewsr1a: (Hatching:Long-pec, RNA in situ) PMID:30165106
- ewsr1b: (Hatching:Long-pec, RNA in situ) PMID:30165106
- fam53b (family with sequence similarity 53 member B): (Segmentation:5-9 somites, RNA in situ) PMID:19014929
- fbn1: (Adult, RT-PCR) PMID:35285860
- fbxw7: (Pharyngula:Prim-5, RNA in situ) PMID:22554084; (Pharyngula:Prim-25, RNA in situ) PMID:22554084
- fer1l6: (Pharyngula:Prim-5, RNA in situ) PMID:30516436
- fev: (Segmentation:20-25 somites, RNA in situ) PMID:17304529
- fgf10a: (Pharyngula:Prim-5, RNA in situ) PMID:17942484; (Segmentation:14-19 somites, RNA in situ) PMID:22619390; 1 more
- fgfbp1a: (Pharyngula:Prim-5, RNA in situ) PMID:20396962; (Hatching:Long-pec, RNA in situ) PMID:20396962
- fkrp: (Pharyngula:Prim-5, RNA in situ) PMID:34012031
- flt4: (Pharyngula:Prim-5, RT-PCR) PMID:31064821; (Hatching:Long-pec, RNA in situ) PMID:24903752; 1 more
- fmnl1a: (Pharyngula:Prim-5, RNA in situ) PMID:23072729
- fmnl1b: (Pharyngula:Prim-5, RNA in situ) PMID:23072729
- fmnl2a: (Pharyngula:Prim-5, RNA in situ) PMID:23072729
- fmnl2b: (Pharyngula:Prim-5, RNA in situ) PMID:23072729
- fmnl3: (Pharyngula:Prim-5, RNA in situ) PMID:23072729
- fn1b: (Larval:Days 14-20, RT-PCR) PMID:35278627
- fosl2: (Pharyngula:Prim-25, RNA in situ) PMID:26732840; (Pharyngula:Prim-5, RNA in situ) PMID:26732840
- foxc1a: (Pharyngula:Prim-5, RNA in situ) PMID:35885890
- foxd3: (Larval:Day 4, RNA in situ) PMID:29409755
- foxi3b: (Pharyngula:Prim-5, immunohistochemistry) PMID:19268451; (Pharyngula:Prim-5, RNA in situ) PMID:19268451
- foxl1: (Pharyngula:Prim-5, RNA in situ) PMID:35885890
- fras1: (Segmentation:20-25 somites, RNA in situ) PMID:18816440
- frem1a: (Segmentation:20-25 somites, RNA in situ) PMID:18816440
- frem2a: (Segmentation:20-25 somites, RNA in situ) PMID:18816440
- frem3 (Fras1 related extracellular matrix 3): (Segmentation:20-25 somites, RNA in situ) PMID:18816440
- ftr82: (Pharyngula:Prim-15, RNA in situ) PMID:28098794; (Pharyngula:Prim-5, RNA in situ) PMID:28098794
- fus: (Hatching:Long-pec, RNA in situ) PMID:30165106
- gata1a: (Segmentation:26+ somites, RNA in situ) PMID:23220656
- gata2a (GATA binding protein 2a): (Pharyngula:Prim-5, RNA in situ) PMID:26257178
- gata2b: (Pharyngula:Prim-5, RNA in situ) PMID:26257178; (Pharyngula:Prim-25, RT-PCR) PMID:31110287
- gch1: (Pharyngula:Prim-5, RNA in situ) PMID:18978947
- gch2: (Pharyngula:Prim-5, RNA in situ) PMID:20178782
- gdf6a: (Pharyngula:Prim-5, RNA in situ) PMID:12413901
- get1 (guided entry of tail-anchored proteins factor 1): (Larval:Day 5, RNA in situ) PMID:27273592
- gfap: (Pharyngula:Prim-25, immunohistochemistry) PMID:20806318
- gfi1aa: (Gastrula:Bud, RNA in situ) PMID:18504458
- gna13b (G protein subunit alpha 13b): (Hatching:Long-pec, RNA in situ) PMID:21113681; (Pharyngula:Prim-15, RNA in situ) PMID:21113681
- hbae1.1: (Pharyngula:Prim-25, RNA in situ) PMID:31467124
- hmcn2: (Pharyngula:Prim-5, immunohistochemistry) PMID:22771579
- hnrnpa1a: (Hatching:Long-pec, RNA in situ) PMID:30165106
- hnrnpa1b (heterogeneous nuclear ribonucleoprotein A1b): (Hatching:Long-pec, RNA in situ) PMID:30165106
- hoxb5b: (Pharyngula:Prim-5, RNA in situ) PMID:32745624
- hoxb6b: (Pharyngula:Prim-5, RNA in situ) PMID:18978947
- hspg2: (Pharyngula:Prim-5, immunohistochemistry) PMID:18426981
- ifitm1 (interferon induced transmembrane protein 1): (Segmentation:1-4 somites, RNA in situ) PMID:25613417; (Pharyngula:Prim-5, RNA in situ) PMID:25613417
- il1b: (Hatching:Long-pec, RNA in situ) PMID:35831435; (Larval:Day 5, RNA in situ) PMID:30405119
- ins: (Segmentation:14-19 somites, RNA in situ) PMID:23835295
- ints14: (Pharyngula:Prim-5, RNA in situ) PMID:38292235
- isl1a: (Pharyngula:Prim-25, RNA in situ) PMID:17942484; (Pharyngula:Prim-15, RNA in situ) PMID:17942484; 3 more
- isl2a: (Segmentation:20-25 somites, RNA in situ) PMID:27126199; (Segmentation:26+ somites, RNA in situ) PMID:27126199; 1 more
- ism1: (Gastrula:Bud, RNA in situ) PMID:19874420
- ism2b: (Pharyngula:Prim-5, RNA in situ) PMID:33367974
- itga4: (Hatching:Long-pec, RNA in situ) PMID:31582646
- itga6a: (Segmentation:14-19 somites, RNA in situ) PMID:23109907; (Larval:Protruding-mouth, RNA in situ) PMID:22859503
- itga7: (Larval:Days 14-20, RT-PCR) PMID:35278627
- itga9: (Hatching:Long-pec, RNA in situ) PMID:25745057
- itgav (integrin subunit alpha V): (Hatching:Long-pec, RNA in situ) PMID:22206757
- jag1a: (Pharyngula:Prim-15, RNA in situ) PMID:27780917
- jag1b: (Pharyngula:Prim-15, RNA in situ) PMID:27780917
- jag2b: (Pharyngula:Prim-5, RNA in situ) PMID:21129727; (Pharyngula:Prim-15, RNA in situ) PMID:27780917
- kcnh1a: (Segmentation:20-25 somites, RNA in situ) PMID:22927438
- kcnh1b (potassium voltage-gated channel subfamily H member 1b): (Segmentation:20-25 somites, RNA in situ) PMID:22927438
- kcnj2b: (Pharyngula:Prim-5, RNA in situ) PMID:34558132
- kctd10: (Pharyngula:Prim-15, RNA in situ) PMID:24705121; (Pharyngula:Prim-5, RNA in situ) PMID:24705121
- kdrl: (Pharyngula:Prim-15, RNA in situ) PMID:23220656; (Pharyngula:Prim-5, RT-PCR) PMID:31064821; 8 more
- kiaa0319: (Pharyngula:Prim-5, RNA in situ) PMID:30950042
- kiaa0319l (KIAA0319 like): (Pharyngula:Prim-5, RNA in situ) PMID:30950042
- kif11: (Pharyngula:Prim-5, RNA in situ) PMID:24370453
- kita: (Pharyngula:Prim-15, RNA in situ) PMID:10393121; (Segmentation:26+ somites, RNA in situ) PMID:10393121; 1 more
- klf2a: (Pharyngula:Prim-25, RNA in situ) PMID:26257178; (Pharyngula:Prim-5, RT-PCR) PMID:21849483; 4 more
- klhl25: (Segmentation:5-9 somites, RNA in situ) PMID:23843192
- krt15: (Adult, RT-PCR) PMID:31952464; (Larval:Days 14-20, RT-PCR) PMID:31952464; 1 more
- krt17 (keratin 17): (Larval:Days 21-29, RT-PCR) PMID:31952464; (Adult, western) PMID:31952464; 2 more
- krt18a.1: (Adult, RT-PCR) PMID:31952464; (Larval:Days 14-20, RT-PCR) PMID:31952464; 2 more
- krt4: (Larval:Days 21-29, RT-PCR) PMID:31952464; (Adult, RT-PCR) PMID:31952464; 1 more
- krt5: (Adult, western) PMID:31952464; (Larval:Days 21-29, RT-PCR) PMID:31952464; 2 more
- lama1: (Pharyngula:Prim-5, RNA in situ) PMID:20566368
- lama2: (Larval:Days 14-20, RT-PCR) PMID:35278627
- lama4: (Larval:Days 14-20, RT-PCR) PMID:35278627
- lamc1: (Pharyngula:Prim-5, RNA in situ) PMID:20566368
- larp6a: (Pharyngula:Prim-5, RNA in situ) PMID:32054660; (Pharyngula:Prim-15, RNA in situ) PMID:32054660; 1 more
- lasp1 (LIM and SH3 protein 1): (Larval:Protruding-mouth, immunohistochemistry) PMID:36672776
- lats1: (Pharyngula:Prim-5, RNA in situ) PMID:19842174
- lbx2: (Pharyngula:Prim-5, RNA in situ) PMID:22077099
- lcp1: (Pharyngula:Prim-15, RNA in situ) PMID:20448148
- lef1: (Segmentation:14-19 somites, RNA in situ) PMID:10446273
- lft1: (Segmentation:20-25 somites, RNA in situ) PMID:31223282
- lhx1a: (Pharyngula:Prim-5, RNA in situ) PMID:21129727
- lnx2b: (Pharyngula:Prim-5, RNA in situ) PMID:19668196; (Segmentation:20-25 somites, RNA in situ) PMID:19668196
- lrmda: (Pharyngula:Prim-5, RNA in situ) PMID:23395477
- lrp5: (Hatching:Long-pec, RNA in situ) PMID:26121341
- ltbp1 (latent transforming growth factor beta binding protein 1): (Pharyngula:Prim-5, RNA in situ) PMID:35320333; (Larval:Protruding-mouth, RNA in situ) PMID:35320333
- lurap1: (Pharyngula:Prim-5, RNA in situ) PMID:27824130
- lyve1b: (Pharyngula:Prim-5, RT-PCR) PMID:24699544
- mab21l1: (Larval:Day 5, RT-PCR) PMID:33570754
- map4l: (Pharyngula:Prim-25, RNA in situ) PMID:25323976
- mapta (microtubule-associated protein tau a): (Larval:Day 4, RNA in situ) PMID:30165106
- matn1: (Pharyngula:Prim-5, immunohistochemistry) PMID:24293366
- mbd4: (Larval:Protruding-mouth, RNA in situ) PMID:20850014
- mbpa: (Larval:Day 4, RNA in situ) PMID:25130183
- mcc: (Larval:Day 5, RNA in situ) PMID:25183869
- mcp1: (Pharyngula:Prim-5, RNA in situ) PMID:28928022; (Segmentation:14-19 somites, RNA in situ) PMID:28928022
- med14: (Pharyngula:Prim-5, RNA in situ) PMID:25772472
- med25: (Pharyngula:Prim-5, RNA in situ) PMID:21427722; (Hatching:Long-pec, RNA in situ) PMID:21427722
- meis1b: (Pharyngula:Prim-5, RNA in situ) PMID:18656453
- meis3: (Pharyngula:Prim-25, RNA in situ) PMID:17942484; (Pharyngula:Prim-5, RNA in situ) PMID:17942484
- metap2b: (Pharyngula:Prim-5, RNA in situ) PMID:21937698; (Pharyngula:Prim-15, RNA in situ) PMID:21937698
